Organism: Sus scrofa
Source: TISSUES (Jensen lab), experiments channel; confidence from 1 to 5 (part 3 of 3)
Aspect: BrendaTissueOBO

Genes annotated directly: confidence 1, Array, continued:
PHYHIP, LRBA, KDM1B, MTFR1, RALY, SLC25A38, ENDOD1, SLC25A27, ZMYM5, NDUFB6, HM13, KDR, MAP4K4, GNAI2, CDK8, NAA35, MYO1E, CMBL, ELN, HCFC2, NDUFA3, PCSK1N, AREL1, CYLD, C5orf30,
UST, NFKBIA, CLNS1A, LOC102167001, GPAT4, RING1, C1QC, SNX14, ARHGEF2, TMED5, PARK7, ADGRE5, LOC100522225, PRCC, GDPD5, SLC38A6, ZRANB1, ECD, NCBP2, NTAN1, AASDHPPT, IQCE, DCTN1, ABHD12, SEC61A1,
RIT1, ST6GALNAC2, HMGXB4, BARX2, SEC22C, KHDC4, AGTPBP1, NCOA4, MANEA, NRBF2, RB1, LOC100155572, ACACA, SPCS3, EIF4A2, SSR3, NFYB, ARGLU1, MGAT4A, STK3, USF1, TRMT112, SCFD2, RBKS, NCAPD2,
RBSN, BZW2, PPP4R2, CCPG1, GPD1, TERF2, KRAS, LRRC40, PNP, ZNF185, SETD5, CCN3, HSD17B12, C9orf72, ARHGEF3, EVPL, PI4KA, NUP205, CENATAC, PRKD3, CTIF, SLIRP, LOC100515643, PIK3R1, EIF3A,
SAMD5, KDM1A, TMCC1, ATP7A, SENP3, SRC, COPS2, CUX2, NSF, OPA1, SH3PXD2A, MRPL1, KLHL18, TMEM131, SEC22A, CCDC50, CRACD, UBR2, MYLIP, NHERF1, PRRT1, CNOT7, LOC100518170, TBC1D9, RBL1,
MTMR1, CCNDBP1, CD58, XPO5, COG5, SDC1, NOP10, PTGFRN, SEC24C, LYPLA1, DDX3X, VPS39, SP1, SERINC3, ASB6, MAPKAPK3, SDF4, ZFYVE1, SH3BP2, SEPTIN2, MTSS2, CCNC, LSM2, SYN2, CNDP1,
NKX3-1, GTF3C4, ZNF507, SSH3, KIF7, RAB11FIP2, BLOC1S2, SYNPO2L, GRHL2, VANGL1, ABITRAM, SETDB2, SAMD4B, BNIP2, RABGEF1, FEZ2, DDX42, TMC7, TMUB1, ANKRD40, POPDC1, PDPR, P2RY1, MIR181A-1, UBQLN4,
CNTLN, STAU1, KDM7A, BICD2, ZNF384, EIF2B2, RAB3GAP2, NOVA1, CREBZF, PRPF40A, ADCY2, PAEP, TTC33, SMTN, PLIN1, ST6GALNAC4, WTAP, PLEC, ZSCAN29, LAMA3, GALE, P3H2, PNPLA8, MIR185, XPNPEP1,
PLEKHA8, FOXN1, RFC2, TRAPPC2L, MESD, SETBP1, TENT5A, HYI, NR1D2, PNRC1, DLC1, CDK5RAP2, FOXN2, ABTB3, ELMO2, ZFC3H1, TRIM47, VEZT, LZTS2, ARMCX2, MAPKAPK2, CLDN11, GSK3A, SERPINB10, PANK4,
KDM3A, ALMS1, MSRB3, TRAM2, ARHGAP17, MPZL2, PPIL4, HYCC2, SMNDC1, SPOCK3, PRTFDC1, ZDHHC16, LOC100514282, LRIG2, SLC25A17, BICC1, KCNC3, WASL, INPP5A, UBTD2, H2AW, SDR9C7, DOCK7, MIR105-1, ANKLE2,
SMPDL3A, BRIX1, LGALS9, EPHA2, DLAT, SLC38A9, RGS16, CCDC127, CDK20, EFNA1, MICALL1, NCKAP5L, TXNL1, BLZF1, RPL3, WFDC5, CREBBP, ASF1A, ROCK1, WDR86, TCF21, MAPKBP1, CMKLR2, SCNM1, FHOD3,
CDC42BPB, NFKB1, AMDHD2, ACADVL, ATG9A, RANBP10, PLEKHA3, COPB2, CDC42SE1, GATA3, CPT1B, DLK2, PALMD, PEX11A, ASH1L, HSPH1, ACOT13, ATL2, FA2H, ZMYND8, ASAP1, CAVIN3, FXYD6, SIRT5, EPB41L1,
EIF2B1, TTYH3, SLC19A2, RXRB, CAMTA2, CDK16, GALR3, HACL1, CDC26, TMED4, ARHGEF17, TAB1, LAMTOR3, MVP, ITGB1BP2, KLF7, PJA2, OXR1, RAC2, PLCB4, SUPT5H, SGCE, TMEM135, NBEAL2, DUOX1,
ANXA5, GM2A, CYTH1, SH3BGRL, TRPM7, FBXO11, HINT1, PDCD11, LMBRD1, STBD1, KCNC2, TMEM45B, MRPL52, CBL, ISG12(A), UBLCP1, PREPL, SLC16A10, OXSM, MRRF, ERMP1, TNNI1, RSF1, FLNC, PHIP,
SIPA1L2, BTG1, LIMCH1, SLC41A3, ACSL4, ART1, ACADSB, PCSK5, ITPKC, ANKRD16, ATP5PO, EXD2, ZFAND2B, IP6K1, DSG3, ABI3BP, PLXNA4, GOLT1B, MRPL39, DDX18, CDAN1, LOC100624152, PRRG1, AGPAT5, LAPTM4B,
COX15, CMPK1, DCTPP1, ALG10, MPPED2, ATF7, ANKRD46, CHRDL1, EIF3I, TTC28, PAK1, PI15, GPAT3, DENND6A, TRARG1, SEM1, VPS37A, GLIS3, TMEM41A, HRH4, EXOC5, WIPF1, CUEDC2, TENM1, STX2,
SKIL, ATP6V1B2, TXNDC5, LZIC, PTAR1, RPLP1, TFE3, TPST1, FNBP1L, PPCS, RPS6KA3, MLLT3, PA2G4, PARD6G, ARHGAP12, ZDHHC3, PIK3C2B, OAF, DCAF6, MIR370, ATF2, CWC22, FHDC1, K7GNK3_PIG, AZI2,
F1SF13_PIG, ETFDH, PLK4, PPHLN1, CINP, GAK, PPP2R5A, PDSS1, GRSF1, EXOSC4, CD1D, MOCS1, CAPN7, KATNAL1, PPM1G, PEX5, NHS, BTBD9, VMA21, TAF15, SCML1, FAM53B, TBL2, HAUS6, KCNJ11,
CYB5R1, SELENON, S100A14, KRT24, ERBB4, HNRNPAB, BSDC1, INPP4B, CLCA2, CITED1, TMED8, ALKBH6, ITPR3, CTDSPL, SCRN3, MED14, TIMP1, MKKS, BCL9L, TEP1, VSIG10, REST, SSR4, RTL6, NGEF,
CIZ1, TAP1, H2AC21, PSMB3, AOPEP, GAPVD1, PDCD1LG2, SIPA1L1, TBC1D10A, FDPS, GRN, SEMA3C, BRI3BP, EXOSC9, FBXL5, FOXQ1, TNRC18, PPME1, LSM6, PDP1, MCFD2, TRIM44, SLC25A16, KLHL20, PADI2,
BTRC, SARM1, ANKRD13A, EPHA1, FAM120A, TESK1, CD302, IRAG1, FYTTD1, SCAF4, LOC100152536, MARCKS, TST, KTN1, GRK3, USP6NL, PTEN, LPGAT1, ANKRD13C, MIR212, MCMBP, CEBPG, PSMD6, KDELR1, LOC110259162,
PEBP4, ABCB8, ADGRF5, CALD1, CAVIN4, AP2A1, CEACAM19, SLC12A6, R3HDM1, NXN, RHOU, C7orf25, PCGF2, RPL35, MIR874, PMPCB, NAGK, EMSY, DOK1, AMZ2, SNRPG, FUCA1, PADI1, NCL, I3LKY7_PIG,
SMPD1, HECA, NELFB, C1orf210, CABCOCO1, SRPRB, STIP1, SORD, ARF5, PPM1F, C14H12orf43, RRAGC, BRK1, GNA12, PTGES2, FZD7, ATG3, PIP5KL1, EXOSC6, FAIM2, SCAPER, OXSR1, MYO10, PAF1, TATDN2,
RANGAP1, ARMH3, PDGFC, DNAJC3, NDUFS1, LOC102158679, MAPDA, SESN1, ERBB3, SEMA3B, CDC5L, ITPK1, RCOR3, TC2N, MICU1, LOC100153468, ATRAID, LOC100623255, EIF3D, CPED1, CCNG2, HSPE1, DUSP5, PCNX1, ARPC5,
FADS6, CSTF1, DNAJB4, HERC4, PARP1, MED17, DPT, PSKH1, CCHCR1, PIR, MECP2, DDX28, IL13RA1, NDFIP1, TMEM214, C1QB, NUS1, NBEAL1, CAPN15, FAM168A, ATP9A, MRPS17, MOSPD2, HIGD1A, NR1H2,
GPR137B, IL17B, NUTF2, FAM89A, SMC4, TLK1, SPTLC1, NXF1, DCAF11, HIPK4, INO80, NKD1, FAM76A, A0A5G2R9S5_PIG, TRIM39, KIAA1549, CPOX, NUP62, PTRH1, CAMK2G, SBDS, LMOD2, CAPZA2, KIAA0930, MMP14,
RBPJ, ATRNL1, ABCG5, MAK16, RBM38, GPC1, PPWD1, ANK1, AIG1, EYA1, WWP1, RNF139, ZBTB38, SYNE4, ATP5F1E, MCOLN2, IGFBP6, RER1, GOLGA4, CSPG4, HLA-DRA, NCAPG2, CHGA, EBF3, RAB6A,
CYP21A1, ATP2B4, C5orf24, PITPNB, DTD1, GIT2, HS1BP3, FAM3C, SLC41A1, ZYX, BAIAP2L2, LGALS1, CST3, VCPIP1, CAND1, WDR20, IFT172, ZNF827, TRIM55, SUDS3, PGM2, DAG1, GALNT2, WHR1, NOL6,
SRP72, MYO1D, TMEM131L, SH3YL1, SENP1, CWC25, SLMAP, AFTPH, WDR48, FBP2, CSF2RB, DAZAP1, TADA2A, ARHGAP21, METTL6, TP63, TTC39C, PLEKHM2, VAMP3, SOX13, LMO4-2, MEX3A, PES1, HMBOX1, GRTP1,
INPP5K, FAM13A, SF3B4, CWH43, SCART1, RILPL1, PLEKHF1, CLK1, CCNK, ZMIZ1, RHOB, DENND10, PRKD1, APPL2, VPS35, UBL5, MAP2, SLC60A1, RNF7, FOLR2, LOC100154128, CLASP2, SLC36A1, HHATL, SGPP1,
BDKRB2, QTMAN, POGK, PARVB, AHNAK2, MMS19, TMEM191C, SH3BP5L, PGM2L1, PPP1R12B, LRP10, SNAP23, CEBPD, STUB1, UNK, TENT5B, PODXL, MYO6, ENG, ASS1, KIF13B, LOC110259080, IFFO2, SERPINE2, LHB-2,
FBXL19, NCBP1, EIF2S1, NUDT21, BCL9, DPYD, KCNK1, DPP7, WDR4, SRSF4, SDC4, LMAN1, COPS8, MIR574, DAPL1, DEK, MBTD1, GTPBP4, COG6, UBP1, NHERF2, LRCH3, POM121C, PARD3B, SMC1A,
SFT2D2, CRAMP1, FUT1, EPS8, TFB1M, WARS1, GLYCTK, BTD, POLR3A, CTDNEP1, PTPN4, CDYL, QDPR, TUBB1, HPSE2, PARL, RNF150, DOP1B, FCHSD2, MIMS2, PLOD2, GPER1, KLF13, ZFYVE9, NOVA2,
SEC11C, QRICH1, UFD1, CD4, SGSH, RNF41, AP2M1, TGFBR3, NAV1, DIAPH2, ACKR3, TTC14, PRKCA, CPVL, TMEM260, FCGR2B, RPL27A, TNFRSF18, PGP, PARN, PLK3, TEAD4, PSMA4, FBLN1, RNF111,
ASH2L, MMUT, EIF1AD, TMX3, PUM3, IL17D, TMEM63B, VSTM4, TAF1, PRUNE2, COQ5, USP34, CCDC71L, AIFM1, ADAMTS5, EBNA1BP2, XKRX, ZC3H14, MRPL20, MAD2L1, DNAJB2, PPP2R2C, LIMS1, DENND2C, SNAPC3,
NOM1, UMPS, CTTNBP2NL, ZBTB33, LRRC39, RAB40B, EIF2B5, PRDM4, BTG3, U2AF1L4, ZBP1, MED7, TLE3, WDR70, TEAD3, CYBB, TPRA1, CC2D1B, DYNC1LI1, CD99L2, FNBP1, C2CD5, RAB30, ALDH6A1, NOCT,
AQP5, DCBLD1, KLHL42, NPW, GRIPAP1, PAX2, KMT2D, GMNN, MAPK14, ZNF664, AURKA, RSRC2, CCNB1, CARM1, DGCR2, MIR23B, FAR1, COBLL1, EFTUD2, SEC14L1, NSL1, LACC1, ECHDC1, ANKRD34C, PCIF1,
HEATR5A, SMAP2, BLOC1S1, EFNA3, LOC100620521, ASPN, TTC22, WDR31, NAPG, NHLRC2, THBS1, XPO1, UBE3C, GMDS, CDC42EP3, TMOD3, ITIH5, ACY1, DHX37, DPAGT1, ACER3, IARS2, NEXN, FAM13C, FNDC3B,
EEF2K, CELSR1, FERMT2, ORMDL1, NFKBIZ, GARRE1, MTMR2, HPGD, ANAPC4, TRADD, MOXD1, MCUR1, PHETA2, CREBRF, F1RXG7_PIG, CBX4, ORAI3, DDX55, ASB3, ATG14, OCRL, SUN1, LOC100524999, DMTF1, UPF3B,
ARHGAP29, DNTTIP2, MAGI3, PPP1R10, BOC, CARF, MBP, PLIN2, MIR195, ARHGAP36, PKP1, NACC1, LRRC41, SLC30A5, CDA, MRPL47, RPL39, PIGP, PARP3, RERG, SLC30A7, PLA2G7, PINX1, ATP11C, CDKL5,
DEGS2, LPIN1, LOC100512195, COL11A2, TMCC3, DUSP18, UBE2B, ACADL, CYP3A22, RUNX3, MED12, TXNDC12, CYRIB, SZT2, PRMT1, TNKS2, NLK, TAOK2, LARP4, SPG11, FICD, TRUB1, BAZ1A, PDSS2, USP37,
GAN, SCARF2, EPHA5, SIN3A, LDB2, LRIG1, ERP29, ACP1, LOC100513889, POLR2G, SPINT1, ADCK5, MRPL18, WWTR1, ABHD6, DOCK8, SLC4A4, TCP11L2, RC3H2, OSTM1, SOBP, CAVIN2, PLK2, TMEM40, VTI1A,
VPS72, SCFD1, UGDH, SLC25A1, KCTD5, THBS2, ACOX2, WNK2, HSDL2, PDXK, DRAXIN, TMEM141, RMI2, AGO1, DDX21, PFKL, DXO, ANKRD35, PIP4P2, KCNJ2, ATAD2B, EIF5B, IRAK4, FGD6, NSUN2,
PLEKHM3, COPS7A, TBC1D22A, MINPP1, RPL14, SFRP1, NUP85, JCAD, GIGYF1, FXYD7, ZNF436, KLHL2, ELOA, MN1, ANKRD12, CHMP4B, RARRES2, TTLL1, ORC4, ANKH, COX17, STRADB, SLC22A17, TMEM183A, AP3S2,
SLC25A20, CALU, MTMR9, SIAE, CCNL2, FBXL3, COL2A1, RTN4IP1, COQ9, NDUFAB1, KRT1, SLC25A25, SDC2, DICER1, SH3D19, CCL5, LEPROT, EFHD1, DPYSL2, PUS1, KIF21B, SMARCD1, ARHGEF5, NR4A3, PSMD11,
RDH12, PITX2, SUCLG2, C1QA, RAMP1, SF3A3, ARAP2, CLK2, CLSTN1, PSMC1, SLC9A1, PPARG, TWF2, CAB39, TRAP1, SSR1, C16orf58, KHNYN, CHPF2, NME7, PAN3, SKIC8, GHRHR, LOC100521562, RACGAP1,
PCNA, GPR87, CNOT11, TET1, RPL24, SULF2, HNRNPH3, NUAK2, CNOT4, SNF8, LOC102161654, RETREG1, IBTK, LOC100625810, DLG1, ATP5MC3, RBBP5, ARSA, TTC39B, MFN2, CHL1, STXBP3, PPP1R7, LZTS1, STAM,
CCDC93, PSME1, LOC100525350, MTF1, ACO1, DROSHA, DMPK, PHACTR3, PPIE, MYH14, KDELR3, HDAC9, ARID4A, BRD10, LPP, SCN4A, ARFGEF3, ZNF106, TMEM170A, INPP5F, HNRNPDL, BRPF1, BOLA1, ITGB4, NES,
F8A1, PHEX, CIAPIN1, ATXN1L, GMCL1, JARID2, SYNE1, SDK1, USP2, LRRC8A, SLC50A1, DDX1, TPR, RPS7, MAP1LC3A, TMTC2, CYSRT1, HBS1L, STK40, C8orf82, PUM2, SNRK, NRIP1, FRAS1, ID2,
MMP27, MASTL, SETX, BAIAP2, WNT4, METAP1, ANAPC16, CCL21, USP10, PAPPA, SNW1, KCNJ8, NRROS, ODR4, ADAMTS20, SLC25A24, TMEM68, POP7, GLT8D1, CCDC88C, ESYT2, SCYL2, IFIT5, CNIH1, INTS8,
RIGI, MRPS2, SP2, GPD2, NUP210, BCKDK, MYO9A, MMS22L, TM6SF1, CDK9, SAP130, XRN2, GAL3ST1, PHRF1, PBXIP1, DHRS4, ATP2A3, NDUFAF1, ISL1, OSCAR, XPO6, EN2, KCTD1, SLC10A7, IRF2,
CDC7, BCL6, CWF19L1, FCHO2, DHCR7, STRIP1, STAMBP, TMEM248, SGMS1, PDK4, ATP6V1C1, MRPL45, FLT1, ADK, GADD45B, LOC102158693, MNAT1, SPTAN1, METTL9, MPC2, NCAPD3, GRAMD4, PREB, RETREG3, FBH1,
GATC, SHQ1, PCBP4, ADAMTS9, M6PR, LOC110255326, UTP3, CCDC80, LOC102166678, DGKQ, AAK1, OGFOD2, HS6ST1, SERPINB7, PSMD3, THAP11, MYO5A, LOC100523244, MORN4, TMEM192, TTC7B, DUSP13B, NMD3, CARD10, POLR1D,
TCN2, XPO7, ATP2C1, CEP164, ESS2, ZNF618, AMPD1, DCAKD, OSTF1, SPAST, LOC100153205, SMU1, ECI2, SPAG5, AMIGO1, LOC100519473, ASPH, PEMT, SECISBP2, MBD5, PDAP1, PLTP, RGPD4, CSGALNACT2, SLIT2,
F1S0K0_PIG, ERH, MAST4, CPA4, POC1B, UGP2, LOC100624149, MAP7D1, GOLM2, IL17RD, BCL2L13, ZNF703, CTPS2, ZC3HAV1, GTF2A1, DGUOK, TM7SF3, DOC2A, YBX1, XPNPEP3, PRKAA1, TM2D2, SSPN, OGDH, WAC,
TRMT2A, COX6B1, SNX1, AGK, TSLIG3A, LIFR, TMEM38A, PIK3C2G, IFT88, ANKRD10, PIGT, FZD6, UBALD2, PRKAR1A, HADHA, GORASP2, TRA2B, PRAP1, PCSK7, AK1, MKNK1, SPI1, CHD8, RNF144A, CD2,
MYL9, GSR, CMIP, YPEL1, RGL1, ENTREP1, FAM120C, A0A287B6P1_PIG, MTARC2, NRP1, MRPS34, PSPC1, SLC18A2, PEDS1, COMMD4, HYCC1, LGALS7, CHD7, UNC50, SNX9, RPS2, CHST10, AGPAT1, THY1, MREG,
SNAI2, WDR43, TRIM9, CCNH, RIC3, SLC9A8, CLPTM1, TADA2B, SEC11A, ILDR1, PSMD8, ETFB, MRPL48, SLA-DQA, C11orf1, CUX1, ELF3, CBR4, BABAM2, ssc-miR-199b-5p, PNISR, ZFYVE21, MRPS15, PTBP2, MON1A,
NRIP3, TIMM21, BDP1, XDH, VIT, DNAJC10, KIRREL1, TXN2, RNF152, FAABTP, HMGCL, WLS, CNOT3, HELZ, LRTM2, PITPNM3, LOC100524855, RIMKLA, RCAN2, BGN, TMEM127, DHX32, TMEM128, ZCCHC7, ABR,
FAM8A1, TOMM7, TDRD3, PLA2G2C, USP15, CPNE1, PTGES, CAPN5, RUVBL1, PAN2, PRELID3B, ADAMTSL3, MTMR11, FKBP10, TNFRSF11A, HDHD2, TMEM33, SNTB1, PGAP1, SETD3, SDE2, DCUN1D5, ACAA2, SBNO2, LIMK2,
TMEM209, LRPPRC, SFT2D1, PLSCR4, TMCO1, TRIAP1, NUMA1, INTS1, LOC106504189, PALS1, PPFIBP1, PPT1, SLC38A5, SYNPO2, ENTPD6, QPCT, IDH3G, SLC8A2, DACT2, SNX30, VKORC1L1, PCK1, CYP2D6, VMP1, HDGF,
LRRN4, ST13, DAAM2, TP23, ABCA7, ssc-miR-139-5p, DNAJA3, NRSN2, IGFBP4, VPS4A, VPS53, ZMYM3, TTLL10, PLEKHA1, A0A5G2RHI4_PIG, TIPARP, NCOA5, STRN4, GNAZ, REV3L, A0A5G2QED1_PIG, PIGC, ATP5MK, SPTLC3, LDB1,
KANSL3, ESYT1, TOR3A, RNF217, AKAP10, HDGFL3, PAPOLG, SLC61A1, TRAF3, INSIG1, REXO5, SRSF5, VSIG4, KLHDC3, ROBO1, LOC100510975, BACH2, ADGRL1, FXR2, TMA7, MTHFD1, WAPL, WFDC2, RAB3GAP1, LOC100521688,
COL5A2, BAZ2A, PRDX3, TMEM245, SRP9, ANKRD22, IL17RC, INPPL1, DOK5, MST1R, HLCS, MCRIP2, BCAP31

Genes annotated directly: confidence 2, Array (1015):
RRAGA, CAPN3, RMND5A, ATP2B1, TSC22D1, CPSF3, DYRK1A, STX16-NPEPL1, PHKA2, TBCD, DDX17, MLEC, CCDC25, ATP1B1, RAB3D, LOC100515554, EIF4EBP2, SLA-DRB1, EIF3H, CYB5B, UGCG, DCN, BLNK, SLC44A1, CHMP2B,
SLC25A35, PNRC2, SLC25A44, CFLAR, FBXO21, UBN2, ARF6, EI24, PAFAH1B1, PRDM1, GABARAP, RPS6, B4GALT1, MBNL1, PKIA, TSC22D3, ENO3, CCND2, GOLGA7, KPNB1, SORT1, NME1, EIF1AY, FAM3B, TPCN1,
ATXN1, CSNK2A1, SON, FEM1B, NSD3, PPP2R1A, JAK1, DCTN4, TCAP, SMAD4, SF3A1, NCK2, YWHAQ, CD164, SMPDL3B, AHCYL2, MRPS21, NBR1, CCT4, MDH1, SLA-2, SURF4, SEC31A, IPO5, PLPP1,
EGFR, CTSB, ND4L, NDUFS4, RPL36AL, COX7A2L, NMT1, PTPN13, RNF11, USP32, TRIM29, UBE2H, CCSER2, SPAG1, CXCL12, WIPF2, TMSB10, RAE1, ACAT2, LOC100127131, SEPTIN5, PFN2, MIR328, PPP1R3C, ODF2,
ssc-miR-181d-5p, ABCE1, ALG11, NFE2L1, TM4SF1, ACTR10, UBR4, TCHHL1, ASCC2, CSNK2A2, PIP5K1A, UBAP2L, ADD3, RPS9, PPP1CB, IVL, RAPH1, SYNGR1, ACTN2, DDX6, RPS12, BIN1, EGLN1, YWHAG, KLF3,
ARHGAP32, MPZL1, MAPRE1, IGSF3, MBNL3, GANAB, B4GALT5, PLPP3, CACHD1, CCAR1, ACTR1A, DDR1, NIBAN2, DBNDD2, KALRN, TMPRSS11B, MYOZ2, NIPAL4, F1S4M2_PIG, SRI, ARRDC4, FHIP2A, PKN2, ATP6V1A, DIMT1,
NUFIP2, RND3, PRNP, LOC100739719, EWSR1, BHLHE40, RALBP1, VAMP7, TMEM254, NRAS, RAB2A, IQGAP1, TLR4, LGALS3, ACO2, APEX1, RALB, EXOSC7, CRYGN, MRPS10, SAP18, PDE4D, ANXA7, SRSF1, B2M,
CEBPZ, PPL, ZFP36L1, HSP90AA1, TRIP12, RPL8, PPP4R3B, YIPF3, CRISP3, A0A287AG00_PIG, PYGL, CLDN4, ABHD16A, MYOF, COPG1, EIF4G3, ssc-miR-202-5p, GNAI3, TP53INP1, TOMM22, NDUFV3, GSC2, ATP6V1E1, SEL1L, ACTR3,
TPD52, ARVCF, CCNI, SEMA4D, SRF, CTSH, SYNCRIP, SPRP, SGPL1, EIF5, SPATS2L, DEGS1, DNAJA2, SPARCL1, PDIA3, BAG3, LGMN, RHBDD2, TMSB4X, SSR2, DAZAP2, A0A286ZUD7_PIG, USP3, HEBP2, ATP6V0E1,
SPNS2, TLR3, ZNF652, FRS2, SERTAD2, EXOC1, EIF5A, RAB14, MEF2A, GPCPD1, ACTG1, PPA1, TSPAN3, LAMTOR5, PDCD6IP, REPS1, TAF9B, LMO7, NAA60, PABPC1, ANKRD17, TJP1, TIMP2, TRAPPC6B, ANG,
RUBCN, BTBD7, MXI1, MORF4L1, CDC73, COX7A1, RHCG, KLF6, ECPAS, YEATS2, RPL5, DPM1, ZBTB7C, HMGN4, EXOC2, RAD23B, AMOT, HSP90AB1, PPP1CC, IGBP1, GLG1, PI16, NCOA2, GNA13, KRTCAP2,
SELENOF, SERPINB2, TMED10, EPS15, ZZEF1, HEPHL1, RPS24, ECM1, MEA1, MED6, MRTFB, AMOTL1, MAP2K4, SERBP1, ATP8, MDM2, GAB1, CTNNB1, UBA1, GRHL3, CCDC6, EIF1, EPRS1, NCOA6, ADA,
R3HDM2, F1STV2_PIG, CCNT2, JMJD1C, ANKRD9, ATF7IP, CUL3, PLP2, CCDC186, FRMD6, EBF1, CDH13, CCNG1, RORA, S100A9, RNF4, APLP2, CILP, ARID2, MAL, UBE2L3, EIF3K, BUB3, BMP4, G3BP1,
MBOAT2, GDI2, LENG8, CNGB1, TBX15, ATRX, FGFR2, MSMO1, TPRG1, COL5A1, SYPL2, FOXO3, ABCB7, ATAT1, SACK1A, ZAR1, TSN, TXNIP, LOC100624650, USP24, SERP1, PIAS1, BNIP3, ARL6IP6, NOTCH2,
ACOX1, PROM2, NT5C2, BRAF, ITPA, VEGFA, ACTN4, MID1, SAT1, TOP2A, GSK3B, BCLAF1, EGLN3, HACD2, PDE8A, SCNN1A, PSME3, ITSN2, ERGIC2, RASGRP1, HGSNAT, SARS1, SLC3A2, MED13, MED13L,
PABPN1, TTC9, UBE2K, LOC100621389-5, LOC100737768, TPM1, PPP3CB, EPHA4, PHF20L1, ATF6B, TRAK1, TMEM59, FAR2, SF3B1, CLIP4, RTN3, RAB25, VPS26A, MSL3, PTMA, SLC6A8, PPP3CA, CAP2, COX5A, STIM1,
NDUFV2, ITPRIP, WBP1L, NDUFA12, ADH1C, PRDM2, RAB38, SLC38A2, MCL1, PGAM2, CRYAB, LOC100513671, UCHL5, S100A11, SDCBP, TP53INP2, ADIPOR2, PPP2R1B, LOC100515348, ZMAT2, PGAM1, ZBTB17, SACK1B, NCKAP1, ANXA11,
XPC, ADNP, AGFG1, ATP5PB, ITPR2, NDUFA9, RCC2, PAPOLA, PRELP, FHL3, RNF10, KMT2A, FAM135A, PUS10, THRAP3, ABI1, DES, CD9, LCLAT1, VDAC2, RPSA, CMYA5, GHITM, IGF1, LDHB,
COL6A3, BZW1, FYCO1, SMYD1, S100A8, FARSB, CD59, LOC100519675, MXD1, HNRNPF, CORO6, MAPK1, JOSD1, ITGA2, LOC102164863, KCMF1, I3LBH4_PIG, SLC9A2, AHNAK, PRRX1, RPS5, MAB21L3, STRN, MED28, YAP1,
SLC31A1, PCMTD1, MKLN1, PPIA, VIM, HMGCS1, SNU13, SOS2, HR, FBXO28, FBXL20, USP25, LARP1, HTRA1, GNAI1, PAX9, SYNJ2BP, MIEN1, MACF1, PSMB4, NUDT4, ERCC3, RAB11A, FXYD3, PXK,
TRDN, WASHC5, CLINT1, USP7, MICU2, IVNS1ABP, FRY, METAP2, PTPN12, CHODL, PSMB6, BMPR1A, SLC29A1, EEF1B2, TAGLN2, LPIN3, COX4I1, TMEM79, CAP1, ARHGEF12, MEAF6, ERO1A, IDH3B, KLHL31, LOC100737113,
RPS18, MYL11, DLG5, SRPK1, SDHA, GLUD1, FRRS1, SERPINB1, F1RHI4_PIG, PBX2, LOC100158121-2, COL1A2, SLC25A4, NAA25, HSPB8, MCM2, H1-3, PRKAB2, ATG4A, CKMT1A, CRYBG1, CDS1, ABHD2, APH1A, RHOQ,
NACA, CDKN2B, SVIL, POLDIP3, FLRT3, ENPP1, LOC100517166, ARHGAP5, CDK4, LOC100512873, COL6A2, TUT4, SMARCA5, LY6G5B, NOL11, ARF1, SREBF2, VAPB, LGALS8, UBE4A, SLAIN2, BNIP3L, CUL1, SSB, QKI,
RIOK3, SCARB2, MTDH, TAX1BP1, ARFGEF2, PPARGC1A, MORF4L2, GOLPH3L, TXNDC15, MOB1B, PSAT1, C5orf51, IDH3A, SPTLC2, WDR82, MYH8, RALGAPA1, IKZF3, NCOA1, RGS5, VPS28, HSD17B8, STAU2, HPSE, MPZL3,
ENO1, PTDSS1, CNOT6L, DYNLL1, EZR, KIDINS220, RDX, MIER3, NDFIP2, GOT1, SLC2A4, FLOT1, RB1CC1, IKZF2, MTCL2, SUZ12, OGA, GLUL, EIF4E, ARFGAP3, KY, NOP58, HIF1A, NRAP, ZNRF2,
THRA, PRKAR2A, SH3BGRL2, STAT3, DHRS7, EMC4, PIK3C3, CITED2, NPTN, CLDND1, NHSL1, RAB27B, CDIPT, NABP1, NCCRP1, NIBAN1, TMEM45A, SRRM2, FBXO40, HIPK1, ATP2A1, CLDN1, VPS4B, SLC25A3, PKIG,
ELOVL5, DPY30, BIRC6, HSPB6, AKAP13, EIF3L, CDC42, SLC49A4, ILRUN, ACLY, MLF2, PPP1R12A, ATP1A1, IGF1R, PSENEN, AFF4, FCGRT, LAMC1, A0A5G2QKX6_PIG, UCHL3, POLR2F, FBXO32, SUCLG1, HNRNPA1, AQP3,
CACUL1, EFR3A, BAG2, EIF3J, TBL1XR1, TAB2, PHYH, CERS3, SGCD, RPL12, OBSL1, HOPX, AGL, GOSR1, RCSD1, COPS3, COPZ1, AFDN, FN1, MAN1A2, RSC1A1, AP3M1, CASQ1, AGER, NPEPPS,
ZNF207, YBX3, PRRC2C, SQLE, ESRP1, TGM1, GYG1, SMPX, ACTR2, VPS29, PCYOX1, DUSP16, IFRD1, RC3H1, STX17, TUBB, ZFP64, MAX, YWHAH, HSPA5, A0A5G2R0P8_PIG, DENND1B, PRRC2A, REXO2, FAM25A,
TPI1, NEB, NAA50, COL3A1, KIFBP, BRD2, CLCN3, SERPINF1, PRKCI, PCBP2, FH, CLIP1, MYH11, YOD1, BAZ2B, ECE2, RANBP9, EIF2A, CRKL, DKC1, EPB41L4B, A0A287BDP1_PIG, MYL12A, GPX2, OXA1L,
SQOR, NFE2L2, TAOK1, VPS36, LYPD5, MMP2, RACK1, ARL6IP5, FOXN3, NIPAL1, SEMA5A, ADGRL2, ARL15, MFSD6, SOD1, BTBD3, CES3, ARCN1, NQO1, ACTR1B, BSG, RNF146, CAV1, DUSP1, AP1G1,
ATF6, FBN1, BMPR2, TEAD1, PPT2, PAK2, IGFBP5, CTSC, CAPN2, TMEM154, ssc-miR-150, FRZB, LOC100154071, CBX3, GET4, ATP11B, PRRX2, FTL, FABP5, DAD1, ZBTB43, RAB7A, CD47, EXOC4, SHOC2,
AIDA, GMFB, CPEB4, PCBP1, ANTXR1, PPP1R2, COQ8A, RAB5A, LOC102165761, ARPC1A, WDR26, PRPF8, TRPS1, CETN2, SLC30A9, SUMO2, MAPRE2, CASK, EPB41, HNRNPUL1, KRT15, TSPYL1, MAP3K9, ESD, TMEM54,
GTF2A2, NCEH1, MEF2D, PPM1B, C18orf25, PSMB1, LRRC28, SPCS2, ATF4, ZDHHC6, SUCLA2, ELOVL4, TACSTD2, PTPN11, SLC25A11, HUWE1, VDAC3, NUDT7, UQCRC1, DISP1, LRIG3, CNN3, MYOZ1, KREMEN1, MINK1,
NDRG1, MMADHC, PIGU, HSPD1, RBM39, ERP44, SEPTIN7, COPA, AGPAT2, CSDE1, RPL10A, HECTD1, ROMO1, TGFBR2, SLC25A5, ATP5MC2, IDS, USP22, LDB3, EIF4G1, TET2, C16orf72, ACSL1, TFG, CD109,
PLXNA1, CNIH4, ASCC3, TUBG2, MSN, HDAC1, EIF4A1, VCP, ACTA2, JUP, GYS1, CPEB2, ADGRG1, COX6A1, AIMP1, RPL19, LPCAT3, NFIB, VCL, ssc-miR-499-5p, FMO2, TMOD4, NISCH, TXN, ND3,
NARS1, CDC45, LOC100736566, MYBPC1, TPPP3, LOC100624648, RYK, PPARD, KLF4, KANK1, CLOCK, DCUN1D3, SRSF3, GOT2, PPM1A, MEGF9, DTNA, FOXK2, KARS1, TENT5C, ATP6V0C, PPIF, PTBP3, MRPL17, UBB,
DYNLRB1, ATXN2, FUBP1, SF3B3, SETD7, CALM1, RBMX, FYN, VGLL3, HACD3, PSAP, TPMT, TUBA4A, IST1, SLC40A1, FAF1, PEX19, RPN1, H3-3A, KLHL24, DCAF7, LYPD3, RPL34, USP9X, HNRNPL,
SCEL, NELFCD, C1orf21, STAM2, KMT2E, FDFT1, TM9SF3, PICALM, KIF5B, CPNE3, GGN, SRPRA, PTP4A1, TMED2, PGRMC2, F11R, BCL7C, CD36, VSNL1, AKR1A1, SERPINB11, DEDD, ARHGAP35, UQCR10, SMIM11,
RNPS1, ATP5F1A, NUCKS1, UBE2J1, HSP90B1, BCAS3, LGALSL, UQCRC2, NDUFB8, DUOXA1, UBAP2, ATAD1, LAPTM4A, BAIAP2L1, HOOK3, IDE, RALGAPB, HADH, CCT3, LOC106508962, STT3A, FRYL, CHP1, EIF4EBP1, LPAR1,
PLD3, TRIOBP, RPL6, LTA4H, EHHADH, DAAM1, WNK1, DDOST, CNOT1, POF1B, NFAT5, CAPZB, PREP, ANXA8, HNRNPK

Genes annotated directly: confidence 3, Array (89):
- XIRP2 (xin actin binding repeat containing 2)
- SPARC (secreted protein acidic and cysteine rich)
- BAG6 (BAG cochaperone 6)
- ANXA2 (annexin A2)
- NUDT3 (nudix hydrolase 3)
- ATP5MC1 (ATP synthase membrane subunit c locus 1)
- IDH2 (isocitrate dehydrogenase (NADP(+)) 2)
- HSPA8 (heat shock protein family A (Hsp70) member 8)
- ATP5IF1 (ATP synthase inhibitory factor subunit 1)
- CLDN17 (claudin 17)
- TMEM9B (TMEM9 domain family member B)
- KRT36 (keratin 36)
- S100A7 (S100 calcium binding protein A7)
- CSTB (cystatin B)
- ACTB (actin beta)
- PGK1 (phosphoglycerate kinase 1)
- ACTC1 (actin alpha cardiac muscle 1)
- S100A12 (S100 calcium binding protein A12)
- MAL2 (mal, T cell differentiation protein 2)
- TPM2 (tropomyosin 2)
- ATP5F1B (ATP synthase F1 subunit beta)
- GNAS (GNAS complex locus)
- RAB10 (RAB10, member RAS oncogene family)
- ITM2B (integral membrane protein 2B)
- SLK (STE20 like kinase)
- KLF5 (KLF transcription factor 5)
- FHL1 (four and a half LIM domains 1)
- IGF2 (insulin like growth factor 2)
- ND2 (NADH dehydrogenase subunit 2)
- GJA1 (gap junction protein alpha 1)
- KRT84 (keratin 84)
- COX2 (cytochrome c oxidase subunit II)
- YWHAB (tyrosine 3-monooxygenase/tryptophan 5-monooxygenase activation protein beta)
- KRT5 (keratin 5)
- ARPC2 (actin related protein 2/3 complex subunit 2)
- PRDX1 (peroxiredoxin 1)
- LGALS4 (galectin 4)
- ANXA1 (annexin A1)
- COX3 (cytochrome c oxidase subunit III)
- UBA3 (ubiquitin like modifier activating enzyme 3)
- CYTB (cytochrome b)
- GPI (glucose-6-phosphate isomerase)
- EIF6 (eukaryotic translation initiation factor 6)
- ACTA1 (actin alpha 1, skeletal muscle)
- KRT73 (keratin 73)
- COX1 (cytochrome c oxidase subunit I)
- RPS4X (ribosomal protein S4 X-linked)
- A2ML1 (alpha-2-macroglobulin like 1)
- MYL1 (myosin light chain 1)
- GLTP (glycolipid transfer protein)
- ND1 (NADH dehydrogenase subunit 1)
- OLA1 (Obg like ATPase 1)
- FKBP1A (FKBP prolyl isomerase 1A)
- ND4 (NADH dehydrogenase subunit 4)
- EEF1A1 (eukaryotic translation elongation factor 1 alpha 1)
- ssc-miR-10a-5p
- MUC13 (mucin 13, cell surface associated)
- DDX39B (DExD-box helicase 39B)
- LUM (lumican)
- LOC100515166 (keratin, type I cytoskeletal 13)
- PLS3 (plastin 3)
- CFL1 (cofilin 1)
- CRNN (cornulin)
- CKM (creatine kinase, M-type)
- PDHA1 (pyruvate dehydrogenase E1 subunit alpha 1)
- SBSN (suprabasin)
- ND5 (NADH dehydrogenase subunit 5)
- LAMP2 (lysosomal associated membrane protein 2)
- DSP (desmoplakin)
- TMPRSS11D (transmembrane serine protease 11D)
- APP (amyloid beta precursor protein)
- ATP6 (ATP synthase F0 subunit 6)
- RPS3 (ribosomal protein S3)
- YWHAZ (tyrosine 3-monooxygenase/tryptophan 5-monooxygenase activation protein zeta)
- TNNC2 (troponin C2, fast skeletal type)
- PKM (pyruvate kinase M1/2)
- RPL4 (ribosomal protein L4)
- SMCP (sperm mitochondria associated cysteine rich protein)
- SDHB (succinate dehydrogenase complex iron sulfur subunit B)
- COL6A1 (collagen type VI alpha 1 chain)
- GAPDH (glyceraldehyde-3-phosphate dehydrogenase)
- DSG1 (desmoglein 1)
- EIF4H (eukaryotic translation initiation factor 4H)
- MYH1 (myosin, heavy chain 1, skeletal muscle, adult)
- MDH2 (malate dehydrogenase 2)
- PERP (p53 apoptosis effector related to PMP22)
- ABLIM1 (actin binding LIM protein 1)
- TMBIM6 (transmembrane BAX inhibitor motif containing 6)
- SERPINB5 (serpin family B member 5)

Term: tongue epithelium
Identifier: BTO:0000992
Parent terms: is a epithelium; part of tongue
